Organism: Homo sapiens
Source: ChEA3 tissue library, retina
Content: genes co-expressed with the factor in samples of this tissue

Co-expressed genes (300):
MSH2 KCNT2 ELOVL2 KCNS2 IGDCC3 ZSCAN12 MSH6 ZNF729 RPL36AP6 TAF1B FRG1 RP11-347C18.1 CDKAL1 FANCL PCDHA1 DHX57 KIAA1586 TET3 KRT18P6 TEX15 USP49 MTX3 RP11-408E1.1 RP11-538P18.1 RP3-406A7.1
RP11-147K6.2 RP11-329A14.2 RPSAP23 DPP10 COX11P1 COX5BP1 AC092573.2 NVL SYK RP11-983C2.1 RP11-28P17.3 BCL11A RP6-29D12.3 ZSCAN16 THUMPD2 ISL2 RPS15AP9 AC108039.1 PPEF1 VN1R76P RP4-580O19.2 RPL7P5 RP11-543E8.2 ZNF184 MRS2
WDCP AC068137.13 RAB39A TRIM34 AC006445.6 AC011155.1 RP11-304C16.2 RPS15AP25 RPS23P7 ARL2BPP2 ATL2 AC114755.4 RPSAP28 TPH1 MTND4LP21 SPATA31E1 IPO9 OR4D5 RPL34P33 RP11-759L5.2 BIRC8 CTB-56J15.1 BRWD1P1 XPO5 PTBP2
AGL LHX5 AKAP13 GCFC2 TTN LCOR ATP5F1BP1 PGAM1P2 GNG4 TFF1 TMEM170B RP11-304C16.3 CYCSP48 AP1B1P2 TEX14 RAC1P9 WDFY2 EYA2 SPRR2F DUXAP6 ZNF680P1 ODR4 ENAH LHX8 RP11-451J24.1
C2orf69P1 OR6M3P TPRX1 SNRPGP8 RP11-249C24.12 H3C12 TPR RPL19P14 RP11-315O8.1 ATP5PBP7 ZNF451 AC092170.1 AC079305.5 RP11-275A14.1 PCDHA3 AC104389.31 INTS7 ARL6IP1P1 DEK ZNF723 POTEJ NDUFAF7 PUM2 RPS4XP17 CCNJ
C1DP2 VDAC1P10 CCDC141 RP11-301G21.1 SUMO1P2 QRFPR DNMT3A RP11-967K21.2 GPRIN3 NOS1AP RP11-1180F24.3 OR10G9 ZNF679 CENPF TPP2 NUP133 NUP153 HELLS CPSF3 TIAM2 AC099535.4 RP11-438F14.10 ATP5MC2P1 KLHL23 ZNF676
XTBD1P1 DHX9 MTCL1P1 RP11-672L10.5 PRPS1P1 RP11-204K16.1 GAPDHP54 GAPDHP51 SALL1 CCNQP2 RXRG TADA1 H2BC8 KCNK12 MTCL3 PCDHA2 TMEM225 RPS17P11 SPAST VWC2L TNPO1P2 RP5-1050K3.3 IMPDH1P11 SLC25A5P8 HNRNPU
ZSCAN12P1 ATP6V1E1P1 ASS1P6 MNX1 SGCD RP3-352A20.1 ZNF107 TMEM151B RP13-75G22.1 PLCL2 STXBP5L POGK CCDC60 PAPOLG RP11-352B15.5 SYCP2L RP11-392C20.1 RP11-313E4.1 ATG16L2 GPLD1 SUCLA2P3 RP11-524L6.2 H1-5 SLC2A2 SMIM13
RP11-315D16.2 PSPC1 TUBA5P RP11-571E6.1 ZSCAN23 RP11-429P7.1 RAD23BP2 ZNF138 PRP4K OR13H1 VRK1 ZNF678 TUBGCP3 KDM1B CELSR3 LRFN2 PGBD1 TOMM20P2 PCDHA5 RPL17P51 RIOK1 PBRM1 ST6GALNAC5 KRT89P AC005229.5
ZNF669 AC083862.6 LBR TUBB4BP7 NFYA SEMA6C ZNF98 AC010492.2 ZNF257 CCDC88C RPS8P3 BICD1 MYH10 RP11-369J21.11 RP5-837J1.1 CREB3L4 H2BC27P SLC22A23 CCDC138 PCDHA8 CNTRL RPL21P6 KCNK3 RPS4XP21 PSMG4
RP11-129H15.4 DNA2 ALDH7A1P3 RP11-369G6.2 CTD-2538A21.1 H3C11 BNIP3P36 AC004920.2 SUPT3H RP11-465I4.3 ZNF730 FBXO11 FANCE C10orf105 SRSF12 SRPK1 LRPPRC RP11-416L21.2 FASTKD1 RP1-62D2.4 SELENOI LZTS1 ZSCAN9 KIF12 RPL36AP35
CTD-3093M3.1 MCM3 PRIM1 MTF2 NSUN6 USP3 RP11-305L7.5 SPATA46 ZNF670 TGFBR1 KB-1205A7.1 RP11-59O2.1 DNAJC8P1 AKT3 CCT6A2P CCNQP3 CCNE2 ZNF318 SEMA6D ITPRIPL1 RP11-746P2.3 DCP2 RP4-803A2.1 PHF14 PMS1

Transcription factor: INSM2 (INSM transcriptional repressor 2)
